Gene set: PMC4677255 F2
Species: Homo sapiens
Database: Enrichr library PFOCR Pathways 2023
Study: PMC4677255
Set type: genes read from a pathway figure of a published paper
Resource: https://pfocr.wikipathways.org/

Genes (30):
- TRIB2 (tribbles pseudokinase 2)
- LEF1 (lymphoid enhancer binding factor 1)
- APOE (apolipoprotein E)
- PRICKLE1 (prickle planar cell polarity protein 1)
- FRZB (frizzled related protein)
- LRP5 (LDL receptor related protein 5)
- SMURF1 (SMAD specific E3 ubiquitin protein ligase 1)
- FZD7 (frizzled class receptor 7)
- JADE1 (jade family PHD finger 1)
- TCF7L1 (transcription factor 7 like 1)
- NEDD4L (NEDD4 like E3 ubiquitin protein ligase)
- APC (APC regulator of Wnt signaling pathway)
- TNIK (TRAF2 and NCK interacting kinase)
- WNT7A (Wnt family member 7A)
- LRP4 (LDL receptor related protein 4)
- DKK2 (dickkopf Wnt signaling pathway inhibitor 2)
- NARF (nuclear prelamin A recognition factor)
- EDIL3 (EGF like and discoidin domains 3)
- LRP6 (LDL receptor related protein 6)
- TRAF4 (TNF receptor associated factor 4)
- PSRC1 (proline and serine rich coiled-coil 1)
- NKD1 (NKD inhibitor of Wnt signaling pathway 1)
- DAAM2 (dishevelled associated activator of morphogenesis 2)
- TCF19 (transcription factor 19)
- WNT5A (Wnt family member 5A)
- NOTUM (notum, palmitoleoyl-protein carboxylesterase)
- LRRK2 (leucine rich repeat kinase 2)
- AXIN2 (axin 2)
- CCN3 (cellular communication network factor 3)
- TLE3 (TLE family member 3, transcriptional corepressor)
